Organism: Canis lupus familiaris
Source: Gene Ontology annotations
Aspect: cellular component
Evidence codes: IBA biological aspect of ancestor; IEA electronic annotation; ISS sequence or structural similarity

Genes annotated directly (4):
- APOC3 (apolipoprotein C3): part of, IEA; IBA
- APOB (apolipoprotein B): part of, IEA
- APOE (apolipoprotein E): part of, ISS; IEA
- APOC2 (apolipoprotein C2): part of, IBA; IEA

GO term: intermediate-density lipoprotein particle
A triglyceride-rich lipoprotein particle that typically contains APOB100, APOE and APOCs and has a density of 1.006-1.019 g/ml and a diameter of between 25-30 nm. IDL particles are found in blood and are formed by the delipidation of very-low-density lipoprotein particles (VLDL). IDL particles are removed from blood by the liver, following binding to the APOE receptor, or are converted to low-density lipoprotein (LDL).
Identifier: GO:0034363
Synonyms: IDL complex; IDL particle; intermediate-density lipoprotein complex
Parent terms: is a triglyceride-rich plasma lipoprotein particle
